Organism: Mus musculus
Source: TFLink, small-scale evidence

Targets (11):
- Il1b (interleukin 1 beta): inferred by curator [TRRUST]; PMID 10453013, 29087512
- Cxcl9 (C-X-C motif chemokine ligand 9): inferred by curator [TRRUST]; PMID 15959530, 29087512
- Runx3 (runt related transcription factor 3): chromatin immunoprecipitation assay, inferred by curator [GTRD, TRRUST]; PMID 29087512, 27924024, 21061442
- Zbtb20 (zinc finger and BTB domain containing 20): chromatin immunoprecipitation assay, inferred by curator [GTRD, TRRUST]; PMID 24711583, 29087512, 27924024
- Cdkn2b (cyclin dependent kinase inhibitor 2B): chromatin immunoprecipitation assay, inferred by curator [GTRD, TRRUST]; PMID 14976051, 29087512, 27924024
- Il9 (interleukin 9): chromatin immunoprecipitation assay, inferred by curator [GTRD, TRRUST]; PMID 27924024, 29087512, 23913959
- Il10 (interleukin 10): chromatin immunoprecipitation assay, inferred by curator [GTRD, TRRUST]; PMID 21440248, 18962896, 29087512, 27924024
- Prdm1 (PR domain containing 1, with ZNF domain): chromatin immunoprecipitation assay, inferred by curator [GTRD, TRRUST]; PMID 20064451, 29087512, 27924024, 16767092
- Spi1 (Spi-1 proto-oncogene): chromatin immunoprecipitation assay, inferred by curator [GTRD, TRRUST]; PMID 10453013, 29087512, 27924024
- Nfatc2 (nuclear factor of activated T cells, cytoplasmic, calcineurin dependent 2): chromatin immunoprecipitation assay, inferred by curator [GTRD, TRRUST]; PMID 29087512, 11956291, 27924024
- Il4 (interleukin 4): chromatin immunoprecipitation assay, inferred by curator [GTRD, TRRUST]; PMID 27924024, 29087512, 11956291, 21890374

Transcription factor: Irf4 (interferon regulatory factor 4)
